Organism: Mus musculus
Source: Enrichr library Allen Brain Atlas 10x scRNA 2021
Set type: marker genes of a cell type
Resource: https://portal.brain-map.org/

Up-regulated or higher (22):
4833439L19Rik, Scg3, Ighm, Fancd2, Epb41, Rprm, Prkar2b, Atf6, Kcna1, Tlcd4, Serinc2, Tet3, Rps6kl1, Lrrtm2, Stim2, Ppp1r1b, Necab3, Ccdc12, Arid4a, St6gal2, Dixdc1, Kcnk1

Down-regulated or lower (12):
- Nav1 (neuron navigator 1)
- Timp2 (tissue inhibitor of metalloproteinase 2)
- Dpp6 (dipeptidylpeptidase 6)
- Lingo2 (leucine rich repeat and Ig domain containing 2)
- A230006K03Rik (RIKEN cDNA A230006K03 gene)
- Rasgrf1 (RAS protein-specific guanine nucleotide-releasing factor 1)
- Epha6 (Eph receptor A6)
- Cacna2d3 (calcium channel, voltage-dependent, alpha2/delta subunit 3)
- Unc5c (unc-5 netrin receptor C)
- Tmem178b (transmembrane protein 178B)
- Pnma8b (PNMA family member 8B)
- Robo2 (roundabout guidance receptor 2)

Set: Mouse 327 L6 CT CTX
